NCIH1581
Homo sapiens, Harmonizome dataset CCLE Cell Line Gene Mutation Profiles

disease: large cell adenocarcinoma; non-small cell lung cancer (Cell Line Ontology, CLO_0008003)

Set type: cell line
Association: gene-cell line associations by mutation of gene in cell line
Measurement: gene mutation by hybrid capture sequencing

Genes (92):
TAOK1, RPS6KA5, JAG1, MAML3, PRKAA1, MECOM, ANKK1, TRIM42, AKAP9, DDX1, HNF1A, CLTCL1, TP63, MAP3K14, STK31, GRIA3, ARID1A, BIRC5, RPS6KL1, NOTCH4, ADGRG4, FBN2, COL18A1, TFR2, RECQL4,
TRPM6, CDKN2C, IGF1R, EP300, STAT5A, AAK1, PRKDC, TP53, SEPTIN5, TMEM123, NR1H2, PDE4DIP, VEGFC, ADGRB3, MAPK8, EPHB6, PIK3C2G, CREB3L2, LAMA1, PER1, NCOA3, ADAM28, NPR1, WDHD1, AKAP12,
CDK16, DIP2C, MLLT3, ADAM17, ERLIN2, ILK, TTN, ITPR2, RIF1, NCAM1, BTG1, FLI1, NOS3, CEP43, MN1, FLNC, TRPS1, PGR, APC, KLK7, CDK17, INPP4B, MLLT6, MAP3K1, NCOA1,
MED13L, ABCC3, HSP90B1, INHBA, EPO, FGF4, CDK11B, PDGFRA, ETV1, TNKS2, MCM3AP-AS1, ADAMTS20, NUP214, TRPM8, EPHA6, GUCY2C, MLF1
